adrenomedullin receptor activity
Mus musculus, Gene Ontology annotations

Combining with adrenomedullin to initiate a change in cell activity.

Identifier: GO:0001605
Parent terms: is a calcitonin family receptor activity
Aspect: molecular function
Evidence codes: IBA biological aspect of ancestor; IEA electronic annotation; ISO sequence orthology; ISS sequence or structural similarity

Genes annotated directly (4):
- Ramp3 (receptor (calcitonin) activity modifying protein 3): enables, IEA; ISO
- Ramp2 (receptor (calcitonin) activity modifying protein 2): enables, ISO
- Calcrl (calcitonin receptor-like): enables, IBA; IEA; ISO
- Ackr5 (atypical chemokine receptor 5): enables, ISO

Complexes and other annotated entities (1):
- Adrenomedullin receptor AM2 complex: enables, ISS
